# phosphatidylcholine acyl-chain remodeling

Organism: Rattus norvegicus
Source: Gene Ontology annotations
Aspect: biological process
Evidence codes: IBA biological aspect of ancestor; IEA electronic annotation; ISO sequence orthology; ISS sequence or structural similarity

Remodeling the acyl chains of phosphatidylcholine, through sequential deacylation and re-acylation reactions, to generate phosphatidylcholine containing different types of fatty acid acyl chains.

Genes annotated directly (4):
- Lpcat3 (lysophosphatidylcholine acyltransferase 3): involved in, ISS; IEA; ISO
- Mboat2 (membrane bound glycerophospholipid O-acyltransferase 2): involved in, ISS; IBA; IEA; ISO
- Nr1h2 (nuclear receptor subfamily 1, group H, member 2): involved in, ISS; ISO
- Nr1h3 (nuclear receptor subfamily 1, group H, member 3): involved in, ISS; ISO

Genes annotated directly: involved in, IEA; ISO (5):
- Lpcat1 (lysophosphatidylcholine acyltransferase 1)
- Lpcat4 (lysophosphatidylcholine acyltransferase 4)
- Mboat7 (membrane bound acylglycerophosphatidylinositol O-acyltransferase MBOAT7)
- Pla2g2f (phospholipase A2, group IIF)
- Pla2g4c (phospholipase A2 group IVC)

Genes annotated directly: involved in, ISO (4):
Lpcat2, Pla2g4a, Pla2g4b, Dbi

Identifier: GO:0036151
Synonyms: phosphatidylcholine acyl-chain remodelling
Parent terms: is a phosphatidylcholine metabolic process
